PD151053
Homo sapiens, Probes & Drugs

Targets (12):
- APEX1 (apurinic/apyrimidinic endodeoxyribonuclease 1): biochemical pActivity 5.7
- BLM (BLM RecQ like helicase): biochemical pActivity 4.9
- CYP3A4 (cytochrome P450 family 3 subfamily A member 4): biochemical pActivity 7.1
- FFP: biochemical pActivity 4.1
- FTL (ferritin light chain): biochemical pActivity 4.55
- KDM4E (lysine demethylase 4E): biochemical pActivity 4.45
- MAPT (microtubule associated protein tau): biochemical pActivity 4.97
- MIF (macrophage migration inhibitory factor): biochemical pActivity 4.94
- PKM (pyruvate kinase M1/2): biochemical pActivity 5.1
- POLB (DNA polymerase beta): biochemical pActivity 5.5
- PTPN1 (protein tyrosine phosphatase non-receptor type 1): biochemical pActivity 5.34
- RECQL (RecQ like helicase): biochemical pActivity 4.9
